Organism: Homo sapiens
Source: GTRD 20.06 (part 2 of 6)
Method: at least one ChIP-seq meta-cluster of the factor in the promoter, -1000 to +100 bp from the transcription start site

Bound genes, continued:
RET XPOT ZFX RAB30-DT NOB1 PSMG3 CYP1A1 PARD6A C1QTNF1 MT-ATP8 MRPS6 ABCA6 NRN1 PTX3 AC084398.2 ENSG00000214559 XRCC1 ARNT2-DT LOC124900406 AP000769.2 ONECUT3 ZNF251 NOP53 ZP1 ENSG00000227711
SFTPC PIP4K2C ARHGAP5 ENSG00000258159 CHRNA4 AC026124.1 SFSWAP AC025262.1 HIF1AN TLR5 NAGA MYO1H AL135960.1 CCNQ SMARCAD1 CR559946.1 MGMT FLNC CBLL1-AS1 CCDC102B GALNT3 RPS17 BBS1 ATP4B ARL8B
NRAS ARHGEF16 ADORA2A-AS1 NEK10 MFAP1 HNF4A ZNF395 RAMP2 PLA2G4E-AS1 ATPAF1 CCDC194 TRAJ11 ENSG00000283332 PTRH2 SUCO ATP5F1C RNU12 LGI3 PPP4R1 KATNAL1 ANKRD11-AS2 GLYCTK ENSG00000228274 ZBTB43 AC021188.1
RPS26 IGHV3-63 RPL22 IL9R DPAGT1 LOC124903852 RBM34 FOSL2 ARHGEF9 AZU1 VPS26B TTC39A ENSG00000266950 CCT4 VPS26A FBLIM1 MYH10 C1orf198 ZNF675 LRRC41 SPCS2 ENSG00000228144 FAM50A AC110285.6 ENSG00000234928
ENSG00000180071 SEM1 ENSG00000257379 COL4A2-AS2 L3MBTL2 ENSG00000255234 H2BC15 PPT1 SELENOW ENSG00000258728 DECR2 C16orf95 OTUB1 ALG9 PREX1 LRRCC1 AC011816.2 LOC101927344 UBE2Q2 GMEB1 EIF3I RALBP1 ENSG00000235214 POLRMT FTH1
CTDSP2 CRISPLD2 ENSG00000283201 LINC00680 NF2 ENSG00000250091 ENSG00000250622 STIM2 TPD52L1 AC002310.2 TXNL4B PLXNA3 ANKRD54 TIMCC NUMBL GREB1L PLCXD2 POLR2G ENSG00000273272 LOC105376892 SCARF1 CLK2 ASTILCS EIF1B FBXL18
MKNK2 MPHOSPH8 PPCDC ZPBP VANGL1 MDH1 DSCC1 TMEM248 AC121338.2 ZNF417 PIK3C2B MPC2 MOCS3 FXR1 ZNF782 FAM222A USP5 PTCD3 GLIPR1L1 TMEM147 BBS2 RTKN FRMD8 HEATR4 DCBLD1
ENSG00000227398 CDKN2D ALOX5AP TSR2 PGLS-DT FBXO41 MSTO1 BNIP3 RCSD1 ENSG00000269514 PHETA1 COMTD1 PHC2 CCDC127 NDUFS3 INTS10 SDE2 LINC01342 MTCH2 CHPF OGDHL PSEN2 BAZ2A NGFR DHCR7-DT
LINC01925 TNFRSF10C ENSG00000111850 ENSG00000280367 RNF157 USP31 ENSG00000241641 ENSG00000260990 ATG9A RN7SL736P BRD9 EMC2 KCTD8 STRADA MAPK14 SSU72 ADPRS TNFAIP2 ACSL6-AS1 PGD TPH2 LINC01126 AHI1-DT NUDT8 ZNF32
RNVU1-34 HP1BP3 ENSG00000214145 FLT3 INSC ASNS ENSG00000261420 ERICH1 FKBP9 ACO2 CYBRD1 CSDE1 PCDH9 ENSG00000255339 SNF8 MAST2 IFI6 DEF8 TEDC2-AS1 JAKMIP1-DT KDM1B ITGA2B NOC2L RBM43 RPS15
ARHGAP22 RWDD4 TTC4 TUBA4A PKD2 NUDT17 RAB11FIP4 SNRPE H3-3A PLEK SSBP1 JDP2 TAF8 APOBEC3A C17orf100 MPRIP RPLP1 FHIP1A-DT LINC00240 LY75 CLEC12A ARHGEF38 AC007100.1 MAST3 SHCBP1
ENSG00000260526 BHLHE40-AS1 YY1 ENSG00000236017 KIAA1671 NAPB DPH6 LINC01806 OCIAD1 SIGLEC10 THRA ZNF583 YJU2B POC1A EIF2AK4 TSNAXIP1 ZC3H12D AC125613.1 MFNG DDOST TNFRSF10A LINC02632 PUS7L C10orf143 ZNF184
ALG1L9P RAD23B CIMAP1D ENSG00000267268 NINJ1 ME2 COXFA4L3 LINC01812 CFAP263 GNA13 SMPD1 EXTL1 ENSG00000232406 AC011450.1 ZFHX3 C10orf95-AS1 UMAD1 CCDC66 RCHY1 MROH6 KHDRBS3 CASZ1 AC008659.1 PARP1 MCCC2
LSS PSMD14 ARHGDIA EEF2K AC002470.1 ATP2A2 TAF3 BAZ1B SEPTIN2 MIR4292 ENSG00000258271 SLC25A6 PHYKPL RPS7 PTCD1 RN7SL653P GRIN1 CMTM6 SIRT3 POFUT3 ZNF621 ENSG00000223485 IGLV1-44 PPHLN1 GPR20
AMDHD2 C15orf61 METTL21A SLC25A5-AS1 HGSNAT PITRM1 HMGXB3 AC027018.1 SLX9 PALD1 PDPK1 DPEP2 RPL9P24 TGFBR3 ENSG00000272524 SRCIN1 KDM1A RBM28 IST1 MED19 CENPM LOC105370921 ENSG00000281126 PRSS55 RIPOR3-AS1
HHAT EFNA3 KMT2C SLC35A5 ENSG00000268784 ZMYM1 OLR1 TTC36-AS1 MRPS11 MTATP6P2 CD63-AS1 MT2A TAF2 TG C1orf35 RANBP1 TSPAN10 INSR TBC1D2B LDHA IGKV2D-40 SCNN1A AC012313.9 MPC1L WDR77
KNOP1 TMPRSS3 CNPY3 MIR4479 ECM1 LCT-AS1 NPHP1 ENSG00000238123 PRR18 TRAM2 PSD3 PLA2G12A F10 RN7SL521P PPP4R3B-DT GRIN2C CTDSPL2 DSCAML1 LOC105375781 NBPF26 IFIT1 AP003068.1 AL117336.1 ENSG00000063587 NPHP4
ENSG00000280161 SFMBT2 CDR2-DT LINC01152 TIGD6 AC004528.2 ENKUR SNORC TMEM44 CST7 DCLRE1B DOCK5 TRIM3 ENSG00000271849 SRP72P2 LINC03224 ZNF670 EFR3B IPPK AC010271.2 CLEC4OP AL158817.1 GVQW3 DET1 ZNF564
ENSG00000249679 AL135818.2 SLFN12L FCHO1 AL137802.2 AC009118.2 AP000892.1 RAB11A ATXN2 DRAM1-AS1 SYS1 FAAP100 PAIP2 BLOC1S6 TRIM39 ENTPD5 RAP2C-AS1 PPP1R18 ENSG00000269473 DNAJC11 LYG2 NUDT9 SSPN CRYL1 ATG4D
RN7SKP134 FKBP1A SNX30 LRPPRC MIR4462 IRF2-DT UBA5 ENSG00000228007 ENSG00000245156 ENSG00000251298 FN3K MNX1 TSSK6 H2BC12 B3GNT7 ENSG00000267699 OSR2 GALNT14 ST6GALNAC4 ENSG00000181097 MIR4734 MIR4476 LBR RAB34 CERS2
RN7SKP175 CDK17 SEL1L2 MAP1A KLC4 NARS2 ENSG00000254610 OSTCP1 SIT1 NLRP2 ZNF138 MAL GEMIN4 HACE1 ZNF302 SNRPB B4GALT7 MOB3C AKT1 EIF2A KDELR1 STXBP2 ENSG00000256514 NTAQ1 DNAAF3
ING2-DT GLUL UHRF1 ZNF180 SLC61A1 NFKB2 AFG3L1P AC099508.1 ZNF70 STEEP1 CDH3 ZNF652-AS1 CAPN1 ENSG00000224448 SEMA3D GID8 NDUFA5 IER5 FAM114A1 KLHL33 MIR8077 TMEM18 CFAP126 FAM131A ENSG00000213386
ENSG00000197794 IZUMO4 RN7SL693P ZNF649 ENSG00000230157 ENSG00000253133 IL16 TRA2A LINC01359 ENSG00000229666 MFN2 HSD17B10 CLIC4 DUX4L37 H4C6 KAT2B NMU SELENON C4orf46 MIR8064 ENSG00000223669 RGL2 ENSG00000269811 HSPA5 SLC4A4
SLC16A6 FARSA TATDN2 TBILA STON2 PPP3CA ENSG00000203804 SNORA14B AC007513.1 GPCPD1 TK2 MBOAT4 GLUD1 MDP1 SC5D ENSG00000227589 ALPK1 EIF3E MTIF2 CCDC162P NPM3 HECTD2 RAP1B LOC100421173 ENSG00000273047
TMEM255B UBE3D NFIC ENSG00000251508 NTMT1 ENSG00000250900 ILRUN ENSG00000272645 MSN ATP6V0A1 FCHSD1 AFG3L2 ENSG00000254635 SWT1 SDHAF1 DEF6 ESYT1 CDK13 P2RY2 UBE2O SFXN3 LRGUK MIR3142HG HJV ENSG00000198211
ACAD9 ACKR2 MIR4749 TATDN1 ENSG00000262222 AK3 PROP1 RRP36 DLX4 PRDM1 TEX52 WBP1 EMILIN2 SLC67A2 COQ3 PAICS MYMK MT-ATP6 ENSG00000270084 UXS1 MIR4437 RNF135 EPC2 IFT140 FNIP1
ENSG00000244879 LINC01623 CYBA MBD1 DDX1 LRRIQ3 TRBV6-7 DUSP16 HEIH OOEP-AS1 ENSG00000159712 LNCMB1 SNORA74D AL021578.1 TARS3 KAT5 ZDHHC12 LINS1 SMYD4 NUP155 ENSG00000272502 ZFAND1 AC133550.3 AC092155.1 RLIG1
TNPO2 ZNF425 ENSG00000196826 ATP1A1 AC079174.1 ENSG00000280248 SFT2D1 COA5 GNG3 UFC1 OSER1-DT ABHD14A-ACY1 CEP83 ENSG00000253633 AC093424.1 TMEM273 AHR CEP250 SYT17 KPNA5 RAB31 ENSG00000227925 DEK ENSG00000177337 WDR6
PLEKHB2 ENSG00000215483 FAM219B TMEM161B-DT NIPBL PLEKHM3 ATP2A1-AS1 ENSG00000269388 C22orf23 COL1A1 RHOG PRCD MRI1 ENSG00000213888 ENSG00000256073 GLIPR1L2 ZNF317 C17orf113 ENSG00000259424 ZNF274 ZNF740 NOTCH4 UBE2Q1 LPP-AS2 LINC02481
ENSG00000258285 ALG10 ANKHD1-DT CD55 C1orf56 RPL7P50 CDK11B C11orf98 PEF1 PPP1R2 STMP1 GLS DDX39B-AS1 ENSG00000268400 AZIN2 HSD17B1-AS1 PRAP1 ACSS2 CA11 DNAJA1 ROM1 LYRM2 WAPL-DT ADRA2B RPL35A
MT1X CCNT1 DTWD1 RALGPS1 PRKCI LTBP1 ENSG00000267477 MAGI3 NDUFB5 SLCO3A1 RPA2 CREBL2 PRKN ARSA FADS3 SMU1 AC090506.1 IFNLR1 KIAA0586 SEMA4B C4orf36 CYB5R3 ELF1 TRDMT1 GARRE1
MKRN2 ADAMTS7P4 KLC1 TNFRSF12A KLHDC1 RN7SL328P GLB1 CUL4A SV2B URM1 BANP TRIM13 PRMT7 LINC00973 ENSG00000273341 SRARP PPP6C ENSG00000267059 DUSP2 ENSG00000219891 RAB1A NCLN SNHG31 GHET1 ENSG00000258072
MMS22L ZSWIM5 APLN ENSG00000246560 ENSG00000273677 SERTAD3 AASDHPPT CLIP4 HIPK1 UBE2Q2P1 SLC25A22 ATP2B4 PELI1 EZH2 MPHOSPH10 NDUFB2-AS1 RNLS ENSG00000227671 MED9 CD47 NBEA SVIL-AS1 PFKM C3AR1 ZMAT5
ZNF295-AS1 TRBV6-1 AC009309.1 FAM111A-DT EPHA1-AS1 ENSG00000246095 SELENOV PC TMPO-AS1 PAXBP1-AS1 F11 NEURL4 IFNGR2 TASP1 TBCCD1 LUC7L2 GPR89P HDAC1 GABARAP ARL15 RPS15AP1 FOXN3-AS1 DTX4 ENSG00000248993 USF3
GTF2A2 P2RY10 CMTR2 USP7 BMP1 MICALL1 SEPTIN1 DUSP28 POM121C AL160004.1 MARCHF4 ENSG00000267676 PLEKHO2 GRPEL1 SCRN3 PACS1 PHF10 POC1B-GALNT4 ZNF609 RB1CC1 MIR150 SP3 ZNF181 ZBED1 GANC
SEC16A TNFRSF10D ENSG00000257135 SLIT1 LCN8 KANSL3 AL160313.1 ENSG00000249920 ACADL NR4A3 XXYLT1-AS1 POLK CNTNAP4 COMT POU2AF1 ZNF3 LINC01278 AC009118.1 LAMTOR1 SLC35E4 RGS20 CXCL2 ENSG00000259273 HAGH INTS15
MCTS2 L3MBTL1 MRNIP ELF2 C15orf62 SCYL3 RPS18 CNTNAP2 ENSG00000260093 CCDC9 PRR29-AS1 KIF19 USP46 HNRNPA0 HNRNPLL ENSG00000258082 ISM2 WWTR1 UHRF2 EIF4A1 SLMAP SLC39A13 ZSCAN30 FAM218A PNPLA8
ADAMTS1 LINC01264 ENSG00000229668 DHDDS CENPF RNF19B PTP4A2 IKBKE TRMT61B TMEM183A ZBED4 LRRC17 SLC35D3 KRT73-AS1 TSPAN3 SLC9A3 ENSG00000273812 NBPF3 SHB RWDD1 EPSTI1 RBCK1 UNC5C TMEM160 RPS6
ZNF747-DT ENSG00000227004 LOC102723324 ERBB3 C17orf58 STX5-DT GET1 PGM2L1 INHBE DYNC2I2 AL512625.2 RNU6-1115P CASS4 FAIM2 AL359317.1 SYNGAP1 ENSG00000238141 HSPA9 GTF2B KIAA0319L AP001178.1 IFT52 TRPV3 TRIM9 NOS1
MAP3K10 COTL1 H2AC15 TNIP1 ENSG00000164053 RCBTB2 KIF26B AF001548.1 RNU6-92P SMIM1 LINC00543 FZD4 ZNF852 ENSG00000254678 DCPH1 TKT NPAT SUSD1 MRPL20-AS1 ARHGAP42 USP41P TOM1 SPIRE1 NPLOC4 TMEM80
ATP2A3 NUTM2B-AS1 GARIN5A KLHL21 PCBP1 CASKIN2 AXDND1 ENSG00000243479 ENSG00000257433 CRLF2 C1GALT1C1 CARHSP1 AL353622.2 MRPL34 TRPV4 CCN5 ENSG00000255518 ANKFY1 WDR7 LNP1 OLMALINC TUBA4B PRSS36 CHDH C11orf71
LPGAT1-AS1 PFDN6 PLXNB2 ASB13 UROD SLC27A3 SLC25A45 TMEM91 MOB1B BCR ZBTB40 KCNQ5 LOC101927609 HOXD8 HCG18 TIE1 LMO2 ATL3 DIP2A DARS1 COQ2 CLNS1A GALNT11 PPM1B HMMR
RANGAP1 CHRM3-AS2 NOC4L PUF60 USP36 HERPUD1 UPP1 LDB1 CPT1B PCYOX1L KSR1 RNVU1-4 CSTF3-DT PIAS3 SMAP1 PBX3 ZNF510 RRM2 ZFP57 MTX2 ENSG00000126861 PM20D2 AL023803.3 WDR18 RFX8
AMPD3 ZNF337 NAMPT-AS1 ACP1 AC010997.2 DOLPP1 DAPK3 DNAJB8 IL15 AL160408.2 HSPA1A TMEM204 ENSG00000196295 HSD17B7P2 KCMF1 CIMIP2C TBC1D2 UQCC1 GPR162 TIAM2 CCNL2 LOC124904795 IKBIP MARCHF8 PIGK
AL139412.1 SLC39A12-AS1 NAB1 ARMCX5 MLLT10 SEC11C PPP1R13B-DT FLII DNAJB14 RIC8B ENSG00000186047 PACSIN3 TYMP AREL1 AL353801.3 ENSG00000279259 RNU4-40P SACK1D C14orf93 UTP3 ZMYND15 EPHB2 MOGS CLUHP5 CD8A
HEPH NCK1-DT ENSG00000237980 MRTFA MANBAL FGF14-AS2 HHLA2 RPL27P3 FHIP1A RPS2 PPT2-EGFL8 SLC25A30 DOP1B EXO1 WASHC2FP COX6CP15 KANSL1 NDUFS6 PIP5K1B WDR45B LLGL2 SLC30A9 DKFZP434A062 IL19 ZFP30
GIMAP6 ACTA2 ACCS MIR6728 ANTKMT AC003035.2 ENSG00000272476 MIR223HG KRTAP5-14P DHRS9 ENSG00000226881 ENSG00000279441 AURKAIP1 LIN7B CWC25 SNAP47 LINC02029 ENSG00000278953 STAG3L5P GNS MISO1 SLC22A7 ZNF763 AC135050.4 WNT7B
GPR157 ERGIC2 ARFIP1 KLHDC10 LOC105372738 SOD1 ENSG00000279861 NPR1 OSBPL7 SLC38A5 CDKN3 ENSG00000227543 ENSG00000272692 TMEM141 FOXD3-AS1 VAV1 STK36 ENSG00000240429 ESAM FAM187A CIITA AC242842.1 RAX KIFBP ZNF235
GNG2 ENSG00000254762 RBM38 ANKRD17-DT CLEC10A MYORG RNF32 PHLDA2 PHF5A UBASH3B AP005137.2 MIR23A ENY2 UBXN11 RRN3 LUZP1 SIGMAR1 DDX24 STX4 NFKBIB AL031123.2 MIR6893 HSD17B7 KCTD21-AS1 ZNF26
STXBP6 RAB8A ENSG00000279140 CCM2 ENSG00000244153 TVP23A ENSG00000234177 CAPN10-DT BCL9 ENSG00000274915 NKD1 MHENCR AC010422.2 ATAD3B TRGV2 LFNG IL6R-AS1 ZNF775 NOL8 RAC2 TAX1BP1-AS1 AL138812.1 CNOT4 FRMPD1 PDIK1L
MARK2P19 IRAG2 KNSTRN TAF6L HSPA2 ENSG00000225806 MIOS ETV5 TMEM184C TM4SF19 MCPH1-DT BAG1 MZT1 SLC33A1 BCL2 GLB1L3 SPATA18 TRAF3IP2 MRPL45 ELP1 LRIG3-DT AC245014.3 BFAR CYFIP1 JMJD8
ULK4 UVSSA PCNA AXIN2 HSD17B12 CHMP2A ENSG00000253460 TIPARP GATA2 CHAF1B ENSG00000259319 Z98752.4 MYH9 RBL2 ENSG00000139323 AL645608.1 AFTPH C2orf92 NOP58 POLR2L LINC02018 WEE2P1 SHROOM3 AL354813.1 ENSG00000258256
COX4I1 LHFPL1 KCNMA1 NABP1 TMEM156 ENSG00000225914 DYRK1A C1orf159 FMR1 CCDC51 SPECC1 NR2C1 RPP25L AL354836.1 MAPT TMA7B OTUD6B-AS1 CCDC40 CDHR2 RAB3IP-DT TBCEL CEPT1 PDS5A RCBTB1 RNF213-AS1
UBAP1L RNA5SP532 STK26 ENSG00000275386 NUP35 DRD3 CDHR1 GNA12 BHLHE40 LOC100507053 HOXB-AS1 NOSIP TSR3 AC073657.1 SUMO3 TAF10 AL391069.3 ERCC6 PKD1P6 SLC16A3 MOSMO ENSG00000228590 AC116025.2 SELENOT MTMR12
ENSG00000225720 POLG TYROBP GNL2 SARAF ZNF566-AS1 BIVM S100Z HBEGF MAML1 ANKRD49 CDK19 ENSG00000225975 MIR6089 LZTR1 RWDD2A BATF LOC124901582 ENSG00000249494 DHRS3 ENSG00000236244 VRK2 ENSG00000232912 RNU6-696P ITPRIPL1
ALG1 LOC124906892 CCDC102A MAN2B1 DTL RAB6A AC005786.2 YWHAE ENSG00000213160 MON1A REXO5 ENSG00000218596 KDM2B RILPL2 DEPDC4 FGF18 ZNF473 ACOT2 TTC23L ZNF8-DT AGA WDR36 ZNF202 ATF3 SRCAP
SLC25A1 ILK ENSG00000224032 SH3RF1 MTMR1 ENSG00000259522 RAD54L AIM2 STX16-NPEPL1 GUSBP11 OIP5-AS1 RABL6 HTT-AS GPR155 CHCHD2 SLC9A7 PDRG1 ENSG00000260352 LIN7C RHNO1 EHD2 THTPA TYSND1 TOM1L1 COG5
CD82-AS1 NT5DC2 RNF214 AP004609.3 ARRDC1-AS1 DOCK9 ENSG00000234494 FKBP3 FBN1-DT C1orf21 RGMB-AS1 SPOCK2 ETS2 LINC01890 ALKBH4 PABIR1 BUD13-DT HDHD5 TEX9 PLEKHA7 DYNC1LI2 ROMO1 PSMD2 ADCY6 RNF103-CHMP3
EXOC3 ENSG00000271040 CNPY2 ENSG00000258675 SIRT1 CCDC28B PEPD SELENBP1 OSBPL11 SNTG2 ZNF831 HAAO HASPIN ENSG00000260281 RXRA KCTD4 ARAP2 SHC1 C15orf40 CENATAC HLCS TNFRSF1B AC005779.2 LOC124905258 TIMM9
ENSG00000245322 P4HA1 ZMYM6 RNU4-41P NID2 NUDT3 NDUFB2 IQSEC3 CECR3 TSPAN18 ABTB1 ENSG00000128438 INTS5 CARS1 OSBPL3 LINC00926 CLDN23 SNX29 PDZD2 PFDN4 NCALD TSG101 ZSCAN16-AS1 NCKAP5L FJX1
KCNK9 ITGAM SNORD33 PSPH PTGS2 ZNF699 WDR37 MIR4493 AL139246.1 PVALEF ENSG00000259088 AC098934.4 RNF145 BRCC3 ANKIB1 AC009630.2 MORN3 AC095057.2 AAGAB LINC02709 FNTB ENSG00000271855 GPR176-DT PSMA4 CMTM2
THAP1 ENSG00000259826 AC007881.3 TNPO3 PTBP1 AC008443.4 CDC25A ZBTB49 RBMX CHKA STAP2 DHRS4L2 E2F1 SACK1F CD72 PSMD4 PATL2 PELATON ENSG00000223653 QRSL1 SNORD25 RNA5SP152 SRSF8 PELP1 COQ10A
CLSPN RCC1 LINC02723 C11orf91 AL450468.1 RPL9P17 ENSG00000279128 SSR4P1 PHIP ENSG00000233730 AC090164.2 ENSG00000228639 INPP4B ENSG00000267416 LOC107985532 ARHGAP19-SLIT1 NAGPA MYMX DLX2-DT RMI1 H3C11 LY6G5C LOC101927993 GBA2 SELENOO
MKLN1-AS ENSG00000236894 RPLP0 LOC105370670 STAM2 DOHH MIR4294 JMJD6 IMMT HIF1A-AS3 GSK3A TSPAN32 MIR4502 PLEKHG4 CALCB ATP5F1B AF129408.1 AC008149.1 DRC10 CLN3 CCDC87 ABHD18 NUTF2 AC004943.1 PLLP
ACADM TAX1BP3 RNF187 TTBK1 SMURF2 RAD9B PCMTD2 PEX11B KITLG SRSF11 NFKBIA TMTC3 RAP2C BCL7A ENSG00000272081 ESS2 MUC6 ARFGEF2 TRIM59-IFT80 AP001109.1 TRIM69 KANSL1-AS1 LINC00910 POLA2 ENSG00000229989
E4F1 ZNF337-AS1 NME1 TMEM192 AC097358.2 MIR345 NECAB2 PANX1 DANCR TMIGD3 STK40 AC008569.1 ARMH4 PSMD13 RNVU1-6 ACVR2B SNHG29 EML3 PGBD5 ENSG00000256164 RAB27B GEM ENSG00000196096 NPHP3 MPDU1
GTSE1 CACNA2D4 ACTR3C PMPCA HSBP1 IL23A NDUFV2-AS1 NR1H2 LINC01960 ARIH2 NAA50P2 RN7SK MIR3665 EXTL3-AS1 DNAJC8 ENSG00000246334 ERCC5 AC099343.2 CLEC14A MTERF3 LY96 STRIP1 HLTF PCIF1 ZNF37A
UBE2G1 ELOA3D ENSG00000278993 HPF1 LRIG1 PYURF AC135178.4 ENSG00000272694 TBC1D10C SLC67A1 MIEF1 NHLRC4 SMIM20 STK17A TRIM16 CD27 NCK2 ENSG00000265907 DOCK4 ENSG00000198106 NEU1 NAPSA RNF13 AL390760.1 GNB2
GALNT4 ADAM32 GDE1 SMS FXYD2 ADGRL1-AS1 SOCS1 NCOR1 FSAF1 ENSG00000224467 TNS2-AS1 TCEA2 TESPA1 PSMC3 SULT4A1 TRAPPC10 MRPS12 PLCB2 SNORA5B PARP10 SNTB2 LOC112268270 ZSCAN26 WRAP73 INVS
ADM XKRX LINC00667 MIR4641 TNFRSF11B MITD1 ENSG00000237864 HELQ SERP1 TRBJ2-2 NRG2 TNRC6A PLOD1 SKAP1 NSUN5 IRF5 ZNF573 HERPUD2 CMPK2 CCDC85C CSTF2T ANK2 GRIPAP1 ZNF467 FAM162A
MUS81 SNRK HNRNPA1 LGMN NGLY1 LCNL1 AC009093.2 H2BC18 LMBRD1 PSMB8 RASGRP2 TMBIM1 RNU4-83P ENSG00000266202 ENSG00000260007 MIR3181 ZNF584 RCOR3 PXDC1 AC093620.1 HGD AMMECR1L AC135048.2 ENSG00000259171 AL139161.1
EOLA1 GALNT5 IGLV8-61 PNCK LOC105372253 RAB33A ENSG00000277502 ENSG00000233246 SF3A2 AL162231.2 SLC24A1 ENSG00000228236 CCNB3 EHBP1 BACC1 TCHP KIAA1328 SNRPA1-DT ENSG00000234350 UBE2D3 MB21D2 SNED1 RPL15 MPI ENSG00000264545
ZNF785 EYA1 DCTN5 RN7SL337P GFPT1 YIPF4 ZNF559 BAZ1A-AS1 TEDC2 YEATS2 RIPPLY3 MVD DOCK10 KCNA5 ITGA6 ADGRG1 LINC02288 LOC101927702 TPM3P9 AZI2 MEIOB ENSG00000248925 TLCD3A DNAJC27-AS1 RDM1P5
FRYL CFL2 SLC35B2 HMBOX1 AACS IFNAR2-IL10RB RAB3D DTYMK ENSG00000237945 RFC3 PON1 SNX25P1 HSPH1 RAG2 HMGB3P22 NUDC ZNF780B DOK3 SENP6 SLFNL1 ENSG00000279422 MIR3934 YIPF1 AC073050.1 FRS2
PSMG4 ITIH5 SORL1 GRB2 ARHGEF1 AP001189.4 NXT2 ZFYVE27 HEATR1 VLDLR MELK RAPGEF2 AC245052.1 GSN PRKD3-DT ENSG00000249096 LDC1P RAB24 LINC01116 DHX37 CTR9 IL17D AC079988.1 DNHD1 PBX2
LINC00886 ENSG00000279212 EIF2AK3 CCDC71 PPP2R2D PPIF PCDHB9 SLC5A3 NUP98 LIPA LINC02022 SNORA50C ENSG00000263620 SKA1 CAVIN3 ENSG00000230866 NSFL1C C16orf89 METTL16 ENSG00000224897 ENSG00000281010 FUZ PKD1 ZNF114 CCND2
NAA15 LAPTM4B NSRP1 AL022313.2 TRIM52 SIRT7 POU6F1 TRMO HEBP2 TDRD3 GNB5 LPXN PHACTR4 MAP7-AS1 FIBP ENSG00000256646 COG7 HES6 SLC22A23 HGS C2CD3 SLC4A1AP WDR75 TRANK1 AK9
PIERCE1 CNIH2 PYGO1 RPS16 ENSG00000250222 PRR3 TRIM32 FBXW11 FAM110A ATXN3 TMEM243 ACBD5 AC090340.1 RPUSD1 ENSG00000235151 PROCA1 SSBP2 DECR1 MARVELD2 TRAJ49 ZNF33A GLOD4 MED26 ENSG00000120709 SLC16A10
CDC42EP4 STAG3L4 PILRA BTBD9 FMNL2 TLE2 DDX25 ENSG00000259788 AC126696.1 CCAR1 NME1-NME2 CYP2U1-AS1 ASMER1 CSNK1G2 NBR1 IFNAR2 ZNF706 HMGN4 DBR1 PRR7 REPIN1 SH2B3 MIR152 EMC4 TNS3
GCH1 CFAP58 PPARG STRAP RPAP1 ZNF461 SPIN2B NUDT18 BCL6 ADGRD2 RGS1 IL18R1 CAMK2N1 TDRKH-AS1 POLE4 P4HTM MYCBP2-AS1 SIGLECL1 MED23 ZBED3-AS1 TMEM68 FAM86JP ENSG00000283143 ARSG KHDRBS1
MAP2K6 TMEM268 NKILA RAB40B HNRNPL SP4 PACSIN2 MIR6783 GUCD1 ENSG00000261084 AC090826.2 C17orf75 AC010201.1 DNAI7 ENSG00000260608 LOC102723701 ADD1 LINC02099 PXN-AS1 RPL17P41 LOC124904974 POLR1C ENSG00000255966 RN7SL451P PLA2G6
AC007663.3 ABCB9 ENSG00000260148 ZBTB44-DT POLR1B AC013726.1 TMEM170A MED24 FKBP14 MMP14 CAV2 HINFP MAP2K7 ENSG00000248537 PI4KAP2 RWDD3-DT METTL15 ZNF174 PPIL6 SYDE2 TTC7B PRPF4 LINC00515 AC007610.2 ALMS1
CLHC1 RANBP3-DT KBTBD2 WDR33 LINC01494 SPIN1 CCNJ LOC100128770 ARMC2 RTN4IP1 AC022098.4 GOSR2 MTHFD2 ENSG00000227706 EHMT1 POLA1 PCNX3 ACVR1 OTUD1 TBCC AC007656.2 POLG2 GRK5 ENSG00000267597 KIF27
MON2 TERC MIR4736 ZNF436-AS1 ENSG00000269954 ENSG00000280890 UFM1 IGFLR1 AP003068.3 ABCB10 MCM2 INSIG1-DT PIK3CA-DT RPRML HCG25 GLRX3 IRF2BP1 TOMM6 FOXO1 NKIRAS2 PLEKHG2 CCDC183 NRCAM ENSG00000259555 NEMP2
GTF2H3 ENSG00000231424 ENSG00000231154 ENSG00000242686 ZNF324B RHBDL1 SLIRP-OT1 LOC124900430 DDX5 SYTL1 SENP3 UMODL1-AS1 NLRX1 TLR6 AP006287.2 ENSG00000219159 LOC124900256 RNF212 AC112721.2 UCHL5 RAVER1 AC138207.4 PDAP1 ENSG00000235513 ANKRD52
ENSG00000280139 POLR2C PEBP4-AS1 GALNT18 LENG8-AS1 CHD3 BBIP1 NDST3 KIT ENSG00000255121 RABGGTB UCMA CTDP1 LOC100287148 USP45 YTHDC1 CSTPP1 KIF5A BPGM WBP2 PRRC2B LONRF1 MC1R MIR3154 IGHV7-81
MIR100HG AC008731.1 REEP3 LOXHD1 PRKAG2 AKR1D1 GALK2 WDR89 MGAT1 ENSG00000274934 GRK3 TIGAR SPTBN2 SLC68A1 DONSON ODF2L RNVU1-26 ENSG00000230521 VPS72 AC110769.1 UBA3 TLE1 DESI1 FST HLA-DRB1
LCAT DYM AC034238.2 PHYHD1 AC009061.1 ATOX1 DPT GPRC5A AC007731.3 FAHD2A EVL ATAT1 TEX46 SPEF1 AKNA BCOR C9orf85 MATN1-AS1 ZNF423 SRRM3 RNF146 PDE4C NGF-AS1 ENSG00000280571 AP001062.2
LINC01016 IGHV4-30-2 TRAPPC12 GSTO1 SETDB1 KLHL26 TRIP13 ZFR GK LCN12 STAT3 HIBADH ENSG00000253779 AC093503.1 ASIP AC008652.1 AC120498.9 SS18L1 DYM-AS1 ENSG00000260403 UTP25 DNAJC19 DYRK3 TMEM167B ENSG00000230091
ENSG00000254687 LOC105372165 NFIB ENSG00000258411 PSMB10 RPL18 UBA2 ZFP69 SUN1 TENT5C-DT CKLF-CMTM1 GFER SNORD35B AC090559.2 KCNN4 PSMF1 SYMPK PRPS2 SMAD1 FPR2 CNBP BMP2K STK32B RNA5SP212 COX18
ENSG00000249669 SEMA3F IKBKB-DT SP1 HLA-DQA1 RPS27 HLA-DOA NEIL2 MIR3939 SGCB ACADVL CFLAR-AS1 PPIL2 FAM90A1 TBK1 SLC25A38 DGAT1 LOC124904154 NPPB SLC43A2 DTHD1 ENSG00000262583 RPS12 SORBS2-AS1 HDAC11-AS1
NEO1 PALLD CD70 ENSG00000279584 ILDR2 PEDS1 ENSG00000223768 HCST AC012313.7 ENSG00000177738 WASL-DT ENSG00000266955 SHC2 COQ8A PPP4R4 CHILL1 RN7SL187P SLC27A5 AC011455.1 FHIP2A CEBPB-AS1 ENOSF1 MIA2-AS1 LOC100421465 ACBD7
TRIM27 SNORD15A ATP5PF CYS1 TRIB2 SNORA44 TAF6 MAHAC VMP1 C8orf74 DENND10 SRRD PDCD4 ZNF787 FAM43A SKI RBBP4 ENSG00000279748 SDHA ENSG00000257718 AC004908.2 NDUFS7 SNX27 PDE9A FCHO2
ERBIN CREB3L4 CXCL16 LRP2BP CAAP1 AC139100.2 ACP2 MRPL21 COQ7-DT ZNF254 AC027682.4 CNOT9 RFC5 ENSG00000257065 LINC01972 LCN6 UHMK1 ENSG00000259130 HS3ST3B1 TREX2 ENSG00000240790 AC005845.1 SP140L IGLV6-57 PPOX
EEF1AKMT3 ENSG00000265008 USP1 ZNF441 ATP5F1E HMG20A LOC105371899 SMG1P3 EXTL3 CRIP1 VPS26C JCAD RPL10A INIP RPEL1 LZTS3 ENSG00000197912 LINC01562 ENSG00000250848 MAP1LC3B MTF2 INAVA POLM SPAG16 ENSG00000260828
NFATC2IP WDR74 AC091729.2 CXCR3 ENSG00000268434 CCDC61 NAV2-AS5 MIRLET7IHG TTYH3 VKORC1L1 CPSF3 PFKFB3 UBL7 KAT6A UBQLN1-AS1 LINC01605 MIR5188 ENSG00000237499 BMF AL020997.2 ENSG00000271443 LYN RETNLB CMC1 ZNF100
TTC28 PRMT3 LINC01875 ENSG00000241990 ENSG00000269403 IQCK ENSG00000253445 SLC37A3 ACTR10 ZNF713 GPI SCYL1 ENSG00000279119 LOC124906712 MIR532 SPRY1 TNS1 AL031432.3 RRS1 HEMK1 NFE2L1 PLEKHA3 ELOVL2 MECR MRPL10
ENSG00000274154 MIR499A TMED8 DYNLRB2 ZNF561-AS1 TFR2 ARHGAP44 HSPA14 DPH5 IL11RA CIROZ ENSG00000241043 LTC4S ENSG00000255432 RRN3P1 ARL6 ENSG00000253320 TPCN1 AC004053.1 ORC6 TREX1 GPR161 SYNRG SRR USP49
ELANE RAB30 MFSD6L SEC22A ADGRB3 BBOF1 ENSG00000253669 CCDC117 AL513320.1 ANKLE1 SETD4 AC005342.1 CCDC97 IRF8 PRH1-PRR4 MAP4K3-DT AL645939.4 ENSG00000259799 RCC2 ENSG00000235366 RAB18 HMCES RABGEF1 SREK1 PLD2
FCER1G CACNA1G ENSG00000272679 RNU2-63P ENSG00000231265 ENSG00000158169 ORC4 PHB2 HPS4 AC025031.4 BTBD17 DNLZ ADAMTS6 TAPT1 RIF1 CTSA ACSS1 ARL3 CUTC ENSG00000277072 SLC2A3 POLD1 RFTN1 CNR2 STK32C
RABGAP1L-AS1 YBX3 ENSG00000236408 AC067930.1 TPM4 RPAP3 DUSP1 TRGVB ANO9 PRPF39 THBS3-AS1 ENSG00000267654 KICS2 GTF2F2 AC009126.1 ARPC1A ZNF16 FNBP1 PRRT4 SPRY4 CDC16 ZC2HC1C LNX2 IMPDH1 ENSG00000275294
AL158211.3 SIK3 IMMP2L VCF1 C3orf49 DIAPH2 PCDH10 PLEKHM1 MIR6803 AL136131.3 NIN ENSG00000270673 RPS5P5 MAFB MRPL37 WTAP GJB6 ZEB1 AC016738.1 AC068898.1 PNMA8B ENSA AC099541.1 AC078929.1 SYT16
AP001208.1 NOA1 ENSG00000231188 NDUFC2 KDM4C AC018653.3 AP001267.4 RNF41 HINT1 ST18 AC093512.1 BMPR1B LRCH4 AP5S1 MEGF6 ADGRB2 AC114730.2 ITFG1 KIAA1586 AC148477.4 ENSG00000255958 DKC1 MST1R ENSG00000279329 SEC14L5
MAML2 ENSG00000279227 TMEM178B ENSG00000247735 AL031056.1 COL4A6 TMEM18-DT RGS10 PLB1 ARID4B CEMIP2 LOC124901122 FLJ13224 USP4 TWF2-DT KRABD5 ERICH5 CASP8 POP1 PPP1R9B ZNF75D ARHGEF17 ABHD8 ABCA12 STXBP3
DGCR6L CSRNP2 AL080276.2 RCL1 NPHP3-ACAD11 INO80B SCMH1-DT LINC01619 AC084018.1 ENSG00000176124 OAS3 ENSG00000273217 TLE5 ENSG00000279799 MROH1 TRGV7 PPARGC1A CHTF18 A2M-AS1 REST RNF144A AC243960.1 IQGAP2 CPEB4 AFF3
ENSG00000004866 ENSG00000204055 AC040934.1 NFAM1 ENSG00000257327 MACF1 LTAP1 CETN3-AS1 TRAJ32 TMCO6 AP5M1 ENSG00000228275 UQCC6 AL138966.2 SERHL2 AP2B1 MFSD6 ANAPC11 TSACC SDHAF2 TRAJ41 PPP1R15A ENSG00000276586 COA1 HDAC7
ARHGEF4 RPL23AP7 INTS12 STAT5B RPRD2 SLF2 AC009961.1 MOXD1 LYSMD1 VTRNA2-2P TMEM134 TFE3 NKAIN1 LINC02615 WDR43 SDHB TARM1 HESX1 DDA1 MIR7-2 VPS25 CDCA4 CKLF LITATS1 AC023509.3
DYRK3-AS1 NCOA7 KCNH1 ACVR2A MBD6 ZNF345 ENSG00000261832 AL592071.1 BANF1 KCNMB1 RTBDN MCM7 EPS15-AS1 CEBPA-DT MIR4471 ATP6V1G2 ENSG00000269243 TRMT2B PYROXD1 GTPBP4 TOMM22 RNF7 IGLL5 NACC1 SMIM2-AS1
ALKBH1 YES1 AC074135.2 AL031733.2 CROCC URGCP HIST1H3B ENSG00000280332 AC004156.1 FLAD1 MYRF SLC49A3 RN7SL832P SUN2 CBX3 BAIAP3 PPFIA3 RBM20 RPL38 FADS2 DBN1 NR2E1 SDCBP NGRNP4 ENSG00000256851
MIR4519 ENSG00000280331 EPAS1 CABYR PHF13 ENSG00000217862 PSMA2 STARD9 NAP1L4 ENSG00000259080 ERCC3 PLPP1 ANP32E RAB4B ENSG00000229539 NCAPD3 CR2 ZNF506 ENSG00000169093 SLC25A42 ZBED5-AS1 APOBEC3C ARIH1 SERPINB6 AL357314.1
DAAM1 CAPN14 CLBA1 SRBD1 MPZL1 LMO1 SDC3 ARL11 ZP3 ATP5PD PSEN1 WNK2 NDC80 CCDC83 TTC24 TSGA10 NDUFA7 MNAT1 CHKB RBM17 AL355076.2 SNHG8 TBXAS1 ENSG00000283563 YME1L1
SLC39A1 SPECC1-DT MIR22HG CSAD SFMBT1 SUCLG2 TDH ENSG00000250905 FOXK2 ENSG00000260742 LOC105376805 GSE1-AS1 BNIP3P11 DBI PCSK1 CYB5B SF3B6 TMEM144 SCRN1 SQLE-DT POC5 ENSG00000250929 TCF7 HSPBAP1 DNAJC30
STX6 ZNF426-DT SPACA3 SNHG15 ENSG00000273025 ENSG00000267487 ENSG00000235333 MTMR2 NR2F1-AS1 TPRG1 KMT2A P4HA2 GLTC1 FECH SSBP3 ABALON BBLN NLRC3 PHTF1 IER3 FUCA2 ENSG00000233825 SCARNA17 POM121 ENSG00000272894
GOLT1B PCBD2 CTDSPL FGFR4 ENSG00000276089 ASIC1 PIGA ZDHHC5 PARN SPRY2 BEND4 PLCD3 FLT3LG LOC392787 RUNX2 PTK2 TTC17 KMT2E PCED1B EPN2-AS1 VTRNA1-3 ENSG00000227014 RRAS2 DGKQ LINC03125
THBS3 BCL2L12 VAMP1 RFC2 GOLM2 ASXL1 ARHGDIG AC128687.2 RNVU1-2 AL008718.2 SMG8 JRKL DYNLT4 DDX19A TMEM74B HLA-F GIT2 CC2D1B SNRPB2 MYO1F ZNF12 MCCC1 SLC2A5 MAP1LC3A DCP1A
LETMD1 AC017083.1 NDUFAF7 COPB1 CAPNS1 IFFO2 C19orf12 STUB1 AC004803.1 PAM16 AOPEP HNRNPUL2 ZNF570 SUCLA2 BMS1P4 ATP6V0B RAB29 TSC22D1 RBM41 ZNF286B CLDN2 CCNDBP1 MRPL44 EFCAB13 UTP4
ENSG00000282840 RPA1 LIPE ACADSB SAC3D1 CERS5 TRIM5 RAB11B-AS1 HRGP1 AC140118.1 ENSG00000278077 AC079305.3 MSC-AS1 EIF3J-DT AC145285.3 MARCHF9 RNU1-103P BRSK1 TAP1 GJC3 NUP214 PRSS47P LAPTM5 ATPAF2 LOC105370941
MFAP4 COPS7B SYNJ2 GGCT ENSG00000270562 ERN2 RN7SL371P OR56B3P RPS27L DNAJC2 AL365330.1 MTA2 RNFT2 OBI1 KHDC4 ENSG00000240050 ZMYND19 NAA25 QSER1 ENSG00000279684 ENSG00000275871 ENSG00000260282 COG1 CDK2AP2 ENSG00000204434

Factor: TCF3 (transcription factor 3)
